receptor-mediated endocytosis (GO:0006898)
Drosophila melanogaster, FlyEnrichr library GO Biological Process 2018

Set type: genes annotated to a Gene Ontology biological process

Genes (17):
- aux (auxilin)
- CG8176 (uncharacterized protein)
- Chc (Clathrin heavy chain)
- Clc (Clathrin light chain)
- comm (commissureless)
- Dab (Disabled)
- Eps-15 (Epidermal growth factor receptor pathway substrate clone 15)
- lap (like-AP180)
- LpR1 (Lipophorin receptor 1)
- lqf (liquid facets)
- Nedd4 (Nedd4)
- Ppt1 (Palmitoyl-protein thioesterase 1)
- Rlip (Ral interacting protein)
- Rme-8 (Receptor mediated endocytosis 8)
- shi (shibire)
- Su(dx) (Suppressor of deltex)
- WASp (WASp)
